Myc (part 1 of 3)
Drosophila melanogaster, GTRD 18.06

Method: at least one ChIP-seq meta-cluster of the factor in the promoter, -1000 to +100 bp from the transcription start site

Bound genes (8092):
CG32750, CG1265, grsm, scaRNA:MeU2-C28, RpL36, lncRNA:CR45565, lncRNA:CR46094, cindr, Prosbeta3, Pits, CG7110, Dscam1, Sas-6, L2HGDH, Bap111, p, ValRS, Herc4, Sap47, tRNA:iMet-CAT-1-4, CG42391, Ras64B, CG3649, lncRNA:CR45243, tRNA:Phe-GAA-1-5,
UQCR-Q, eIF4G2, Actn, ham, Rpt4, Wdr92, a, Gp150, RpL35A, MED22, spz6, Vrp1, mim, CG1943, tRNA:Ser-CGA-1-4, RpS27, RpS8, Myo61F, lncRNA:CR45888, pre-mod(mdg4)-O, CG14757, CG13364, Mipp2, CG2617, Dhit,
side-V, CG9586, CG14618, CG32161, Arc42, trx, CG31041, sncRNA:419, CG30076, Alg1, stet, RASSF8, Sans, CG7202, CG10353, CG8778, CG6071, Mocs1, CG8620, CG11349, asRNA:CR45501, pre-mod(mdg4)-Z, Atpalpha, CG3036, Sf3a1,
Uck, Ube3a, CG7692, edl, lncRNA:CR43130, CG30062, lncRNA:CR44784, lncRNA:CR45609, CG14321, Kcmf1, CG32533, Ciao1, pps, BCAS2, CG7275, Srp68, CG9514, MAPk-Ak2, tgo, ago, CG7011, CG34367, Bili, tRNA:Ala-AGC-2-11, Ms,
Tpi, cno, Tmem214, Pngl, Nprl3, CG1552, Ssrp, Stam, Top3beta, CG11815, AgmNAT, Acsf2, Hel89B, CG17224, CG34313, Akt, CG30394, lncRNA:roX2, asRNA:CR44287, lncRNA:CR44660, CG1632, AGO2, Nup107, CG1774, Pfdn6,
kdn, lncRNA:CR44779, CG16890, CG17572, CG5550, PI31, CG17803, Etfb, CG4678, Ggamma30A, sbr, Tango10, snRNA:U7, PNUTS, CG3760, tna, CG13594, mkg-p, Ilp5, Adk3, CG10347, CG9330, CG30183, PAN3, Cpr67Fa1,
Ugt303B3, dnc, Dph5, Proc, snoRNA:Psi18S-1397, VhaAC45, Arfrp1, CG45101, SF1, Ssl1, lncRNA:CR45964, CG10584, CG17233, CG11192, Mks1, HPS4, Mkrn1, Ahcy, Ubc10, mthl14, CG7639, CG18327, CG42700, CG32573, vkg,
robl37BC, CR1075, asRNA:CR45738, snoRNA:Psi18S-996, tRNA:Trp-CCA-2-5, Ice2, E(var)3-9, CG8031, CG33235, Mccc1, FeCH, lncRNA:CR44717, CG42671, CG5819, CG12325, promL, Nup153, mex1, CG32432, Nadk1a, Dpm3, CG8326, Sry-delta, Smyd4-4, sba,
Ubqn, Actn3, Non3, CG6006, snoRNA:Psi28S-2996, CG34253, CG3557, Amun, lncRNA:CR44276, app, MAN1, CG11267, Ssdp, MED14, abo, Ddx1, CG42331, CG11334, MRG15, Orc2, Alg2, RpL34b, CycC, lncRNA:CR46328, Nckx30C,
tRNA:Leu-AAG-1-4, snRNA:U5:63BC, GlnRS, Noc3, Rdh1, CLIP-190, Charon, Dop1R1, CG17104, Prip, CG14573, LTV1, mRpS14, CG10321, lncRNA:CR45568, snoRNA:Psi18S-1377a, mrt, lncRNA:CR40341, RpS28a, otp, Icmt, alpha-Cat, Atet, CG5254, trol,
qless, CycY, Phs, Osi19, CG8545, chinmo, snoRNA:Me28S-G3081a, FANCI, lncRNA:CR44285, CG13659, CG16787, roh, CG34299, asRNA:CR45870, CG11841, tRNA:Ala-AGC-2-1, l(2)k14505, scaRNA:MeU5-G38, hemo, Hil, LamC, klu, CG9030, lncRNA:CR45460, stil,
vret, Ets97D, NKAIN, lncRNA:CR45983, fliI, CG15096, CG13895, Start1, lncRNA:CR45241, Vps36, CG12713, Cpr67Fb, Hsf, Nup98-96, glob3, tRNA:Leu-CAG-1-5, Su(P), LysP, GstS1, AOX3, Orct2, SCAR, CG6066, CG4860, CG5877,
CG11596, SERCA, CG7369, UQCR-C1, frtz, CG43886, Cbl, CG17110, Nt5c, CG8388, PIG-H, CG32485, Samtor, HipHop, Sik3, CG15861, CG14695, pre-mod(mdg4)-H, Caf1-180, MKP-4, CG11699, RpL12, CG5569, MED31, dpr3,
CG42694, SA2, dj-1beta, CG9485, lncRNA:CR45790, CG43085, CG5327, RpS18, Adsl, kuk, CAHbeta, Mocs2A, Trm1, CG44836, sstn, CG32436, RhoGEF64C, CG6912, gkt, wls, snoRNA:Dek-a, CG14401, CHOp24, mir-9373, TyrRS,
CG18278, feo, mRpL34, CG15098, Mrtf, mahj, CG18766, Galphas, CG8814, tRNA:His-GTG-1-1, CG6550, Coq3, Pabp2, CG7889, Agpat2, Rtel1, egl, DopEcR, CG42500, Ns1, lncRNA:CR44763, FBgn0026370, Nup188, alph, CG32246,
c12.1, CG5986, CG3045, CG7031, CG43814, CG31344, zf30C, Karl, tant, Bro, RhoGAP18B, Ptp36E, CG5800, msn, CG9515, alpha-Est9, acs, Ack, Apc2, CtsL1, GstE14, mam, CG31279, CG9331, Pc,
UQCR-14, dx, BNIP3, Reepl1, Pez, hiw, Pstk, CG8635, CG32181, Orc3, ImpE1, CG6428, Atox1, tRNA:Leu-CAG-1-4, tRNA:Thr-TGT-2-1, Bacc, Taf1, Lim3, CG5196, Cmpk, bru1, CG2921, snoRNA:Psi28S-1192b, CG8176, Prx6a,
Pbp95, Alms1a, Gli, Dus1, Set2, CG9641, mthl7, CG13631, Chd1, CG42661, tRNA:Gly-TCC-1-2, vir, Ppt2, CG42372, Afti, Rab7, Naa40, CG13698, CG43051, unk, CG17048, Flad1, FBgn0086080, CG4036, eEF2,
lncRNA:CR45184, eya, mir-305, CG8112, CG2887, lncRNA:CR44842, Nurf-38, CG12237, Rab2, CG15160, CG43093, tRNA:Val-AAC-2-1, asRNA:CR44960, lncRNA:CR42861, CG6204, Aef1, Pi4KIIalpha, tRNA:Gly-GCC-1-5, dom, Patronin, lncRNA:CR46243, Mct1, Prat, CG6426, CG10628,
tRNA:Glu-CTC-3-3, dgt1, snoRNA:Me18S-G1620, Klp98A, PolG2, lncRNA:CR44999, lncRNA:CR42862, ZC3H3, Adhr, asRNA:CR44961, MBD-R2, Kpc2, CG4853, Ziz, CG30010, RapGAP1, Sf3b2, lncRNA:CR45540, CG42268, CG11999, Or98P, CG7987, Scp2, pug, gus,
CG14543, CG1074, CG42327, 14-3-3zeta, Grp170, CCT4, lncRNA:CR44885, Mst98Ca, Pex14, CG10958, CG14721, Cog3, lncRNA:CR44109, bon, CG7115, Dyb, asRNA:CR43257, Polr2F, Ccdc58, Rip11, LanB2, Nup93-1, kek5, sun, UQCR-6.4,
blw, MED28, CG1677, Mps1, CG7903, ptc, CG14657, RpL22, lncRNA:CR44384, Picot, pre-mod(mdg4)-W, Hacd1, CG13601, Cpr92F, lncRNA:CR46064, CG4927, Cph, Wdr37, Ssk, mir-184, vnc, asRNA:CR44093, MESR4, Rab40, Tnpo-SR,
CG46303, ALiX, BthD, Elovl7, Hsp110, cmet, CG3594, CG4991, tRNA:Arg-TCG-4-1, Pcyt1, Usp1, CG4949, krz, Polr3E, Xrp1, CG31908, Rpp25, Taf4, CG14932, CG31259, Tbcd, Smvt, CG17734, yip7, sca,
LUBEL, IM18, CG13392, CG13630, Rbfox1, CG5790, CG9875, Or9a, p47, Lar, lncRNA:CR33963, CG32147, Tango14, mEFTs, Patsas, ana3, CG1663, CG5707, BicC, trio, CG5916, lncRNA:CR45334, Nipped-A, blow, fabp,
CG32313, vas, mir-4913, rtp, CG13501, CG8924, akirin, CG31436, CG42588, Ufl1, CalpA, Srp54, Ugalt, CG6420, MICAL-like, Papst2, lncRNA:CR45471, CG18649, Usp2, CG5214, mir-4912, NetB, Sobp, CG3335, jumu,
SMC1, CG13398, lncRNA:CR43656, CG30046, Prps, lncRNA:CR44092, Nop17l, Dis3l2, lncRNA:CR44526, drl, aurB, PIP4K, CG6665, Surf4, stau, Eno, CG1998, Mettl5, Pfk, CG10466, Unc-115a, Dic1, XNP, Osi17, snoRNA:Me28S-A1322,
CG10959, sima, CrebB, jim, mRpL11, CG14490, Sf3b6, asRNA:CR46054, CG4820, Blos1, asRNA:CR44690, CG18480, CG3919, CG12659, Alg13, Hrs, RNASEK, Skadu, CG13454, Ctns, Polr2E, Sas-4, CG17141, Npc2c, RpL10Ab,
Alp1, run, CG32100, CG9737, CG5445, FBgn0039450, CG11560, CG8507, Lnk, lncRNA:CR43785, lncRNA:CR44016, GstE6, CG11180, CG3862, CG43915, CG13218, snoRNA:Me18S-G1952, Rab35, FLASH, lncRNA:CR44758, CG5938, CG42375, CG2898, Clp, alpha-Est10,
Cyp6d2, FBgn0086081, Hsc70-3, CG7879, FBgn0021818, Stoml2, Pcd, RpL10, Jra, Rassf, CheA56a, Nxf3, CG17917, Flacc, CG30022, RpL21, Pfdn5, Coq2, lncRNA:CR45747, NimC3, CG4291, Trs31, CG6184, CG33098, ics,
CG32473, Stim, GstE1, CG9757, Syt14, Echs1, CG12863, CG3764, CG15199, nemy, Ppat-Dpck, caly, CG15362, CG8858, Chrac-14, Hinfp, CG34005, PPO3, CG2691, CG13315, CG15141, Vha13, CG15011, GEFmeso, vsg,
CG15024, CG13097, Srp72, Atg1, phu, mir-4983, ND-B14.5A, Set1, mRpL17, Kap-alpha1, CG5151, sncRNA:400, RpL36A, mew, CHMP2B, CG13807, CG8064, ZnT77C, lncRNA:CR45994, f, CG9988, pasi2, frj, l(2)k10201, mir-33,
CheB93b, tRNA:Cys-GCA-1-1, CG43980, lncRNA:CR43918, CG15014, ldbr, Eaf6, CG14495, lncRNA:CR44726, Pp2C1, CG11964, CG11594, cv, lncRNA:CR45267, Rbbp5, Cchl, Mrgn1, Fatp1, dgt3, mRpL48, ncd, CG8611, Usp7, CG43293, RpS10b,
lncRNA:CR44655, TBC1D5, CG31460, betaNACtes3, CG11920, CG9512, mbc, mip130, dbo, SMC2, CG7763, ND-MNLL, CG30373, CG32845, tRNA:Arg-ACG-1-2, CG9184, Smg6, alpha-Est3, Sdhaf3, FBgn0038341, Gtpx, CG32024, shep, CG3168, lncRNA:CR44661,
asRNA:CR45829, Fa2h, Tsp42Ef, CG30398, Obp93a, CG13202, Nup214, tRNA:Val-CAC-2-4, CG16790, Tsp86D, sals, Rox8, CG4733, cyr, asRNA:CR45132, Imp, CG15143, CG43367, Coq7, Jhedup, CG33217, CG31808, Pp4-19C, spas, CG12546,
lbk, AlkB, CG3651, CG9992, mir-4955, larp, CG2182, alpha-Man-Ia, Kdm3, CG15930, Vps13B, Jhbp1, GLS, cyc, Gr47b, CG5280, foxo, CG3436, pyd, Art7, CG16935, ced-6, CG3434, aralar1, rswl,
mir-288, nac, tRNA:Leu-TAG-1-1, eIF3f1, CG31223, lncRNA:CR43431, CG15629, olf186-M, Leash, tRNA:Pro-CGG-2-1, Pfrx, Nep7, eIF3c, KdelR, CG14892, Slbp, CG13088, swm, CG31510, Pur-alpha, CG5611, trem, Inos, CG5116, betaTub97EF,
cue, snoRNA:Me28S-C2645c, CG7655, Prosalpha3, nesd, subdued, ND-PDSW, RpL41, mRpL32, CG30344, Snapin, trbd, lncRNA:CR46240, CG34325, CG12608, Ect3, Pyroxd1, Ttc19, retm, Hrb98DE, Ilp6, CG3984, Sce, lncRNA:CR45739, asRNA:CR42254,
FBgn0039177, CG2993, CG17271, CG44954, Su(var)205, Argp, Mpcp1, alphaTub84D, Kr, CG1764, CG8861, eag, asRNA:CR43981, PpV, pzg, Kmn2, Nasp, eIF3h, Marf1, AcCoAS, CG6928, mio, MED16, Gdap2, CG11975,
r2d2, mtDNA-helicase, lncRNA:CR43626, CG17187, CG14322, tRNA:Ala-CGC-1-2, CycB, Abp1, Rad60, Gar1, CG5131, CG14995, CG33137, CG43178, CG6425, Nepl8, Rad51D, gek, Der-1, Gale, l(2)SH0834, dimm, CG34375, CG2852, mRpS21,
CG33626, Ing3, CG31457, wda, pkm, Idgf3, Vha14-1, snoRNA:nop5-x16-a, lola, CG12213, aop, Eaat2, Sgt, CG17754, fusl, Pect, CG14610, lncRNA:CR46258, Msr-110, CG13560, Taf6, CG42568, CG12241, CG1637, Vps4,
E23, CG12746, PIG-G, lncRNA:CR44284, Map205, CG3857, CG11679, Mctp, RpS3A, DIP-epsilon, Arf6, mfrn, CG17597, hang, Sirt4, CG16700, asRNA:CR43786, CG6664, su(w[a]), disp, nxf4, lncRNA:CR43617, mir-4968, Pi3K68D, Vha100-2,
PAN2, wb, CG12766, CG34355, CG13369, fsd, CG10822, CG3165, gdl, CaMKII, CG17562, Cypl, snoRNA:Me28S-U1848, CG8613, brv3, woc, FBgn0259979, CG32066, trus, CG10602, Ras85D, px, CG8043, CG17325, mRpL20,
tRNA:Phe-GAA-1-6, CG44153, CG32512, CG42526, CG13856, CG16903, mars, lncRNA:CR44715, cuff, phr6-4, CG8839, mid, corolla, sina, CG15202, Spn55B, Dp1, CG10165, l(3)72Dn, mri, CG5676, tRNA:Ala-TGC-1-1, CG18586, crol, Idh,
tRNA:Leu-CAA-2-3, enok, CG15824, geminin, APP-BP1, CG13177, klar, CG44194, CG9674, Pex11ab, CG6195, wash, CG18367, dachs, CG2875, CG15536, sug, mus201, mir-315, Dred, Tb, CysRS, CG14879, CG43800, CG5390,
Tmf, Eato, Cftr, Rat1, lncRNA:CR44503, CG8860, Tim17a2, Mms19, CG14186, CG43208, CG3420, Not3, sky, APC10, Cbs, eRF3, CG13376, DnaJ-1, Ada, RtcB, CG5250, FBgn0033356, Ack-like, lncRNA:CR43274, CG32625,
qua, CG43645, pds5, Uhg3, CG5913, CG7523, Syb, Tektin-C, lap, Ptp69D, CG1090, Blm, Thor, CG3662, CG8004, btz, CG42507, CG9743, lncRNA:CR44281, Ubi-p63E, Hmgcl, Lcp9, CG11883, asRNA:CR45162, AMPdeam,
lncRNA:CR14310, jvl, rudhira, snRNP-U1-C, sno, lncRNA:CR45438, hpRNA:1, flw, Faf2, tRNA:Arg-ACG-1-3, smo, CG14414, CG30427, tRNA:Cys-GCA-1-3, CG34370, CG17261, snama, Asciz, nerfin-2, Crtc, nsl1, l(2)k01209, CG5498, CkIIalpha, lncRNA:CR46252,
msl-1, Remo, CAH3, Nelf-A, kis, CG3107, meigo, Ero1L, CR41379, CG10948, Or46a, CRIF, spn-A, Gbs-70E, CCHa1-R, ppan, Prx4, CG12194, fbl, grn, Liprin-gamma, Dbp45A, ECSIT, Tsp42Eg, Pex13,
AspRS, Pka-R1, CG33695, CG7130, FBgn0003328, CG32061, CG8468, CG6574, VhaM9.7-c, Traf6, CG15155, eIF2alpha, glec, Vha100-1, RhoGAP54D, CG4119, UbcE2H, Targ2, AIMP2, tRNA:Glu-CTC-2-3, Camp, mthl9, NAT1, CG30159, nod,
PGRP-LE, lncRNA:CR43878, Klc, CG2712, CG11523, mir-2495, lncRNA:CR45204, CG10068, sle, Nuak, CG45676, Eip74EF, CG2258, ImpL2, Pdfr, Wdr24, Roc2, CG11263, Sf3b1, p53, lncRNA:CR46009, lncRNA:CR44274, GstT2, CG10232, Ocrl,
CG5608, CG31441, CG42361, lncRNA:CR45704, CG3823, Nhe2, alpha-Man-IIb, gw, Vps50, Rpn9, noi, net, Reg-5, CG34200, nAChRalpha5, MED25, CG7083, raskol, CG43844, tweek, Sry-alpha, lncRNA:CR45165, Arpc2, asun, ast,
CG4042, Uba5, CG14693, Sesn, Vm32E, CG42496, eIF3m, asRNA:CR43906, asRNA:CR45912, snoRNA:Me18S-A469, Ns3, Ipk2, futsch, lncRNA:CR32582, kn, lncRNA:CR45605, CG8197, FBgn0265189, mRpL35, sncRNA:158, CG13073, EMC5, Rtc1, CG12607, CG11247,
CG9360, CG3226, Fer1HCH, vg, CG1636, CG17683, CG12133, snoRNA:2R:9445205, RpS27A, Dfd, Oda, CalpC, Kaz, FBgn0003926, RhoGEF2, CG11638, mir-34, CR33222, ZnT49B, pr, CR45716, Lasp, alien, CecC, CG12081,
N, ric8a, AGBE, CG15601, Myc, CG1907, inv, CG32249, CG11695, CG7544, Dph4, CG7366, CG3631, CG7365, CG31650, CG6712, CG13813, CG7029, snoRNA:Psi18S-1347c, Cpr76Bb, CG6073, CG31287, stg, Mst77F, hwt,
lncRNA:CR45910, CG1354, CG9304, CG6277, CG42837, key, kmr, rdog, Sec22, Tusp, trc, Galphai, yps, CG17855, Ufc1, CG7720, Cyt-b5, Tl, mRpL37, CG12025, lama, Naxe, lncRNA:CR43300, Reps, wit,
Arfip, ATPsyngamma, Mtpbeta, GrlHz, CG4455, velo, Fib, lectin-46Ca, CG17385, Atx2, CG1233, Bet1, CG8159, CG14200, UGP, Mt2, Spt, sw, Smr, rempA, Alh, asRNA:CR44367, S6KL, Zif, CG13982,
CG10731, CG17646, FBgn0033359, Roc1a, form3, snoRNA:Me28S-A774a, Rpt3R, CG13643, tok, ND-SGDH, CG17985, Gr9a, P58IPK, dsh, CG12299, Jhbp11, RpS4, Tim10, PolE1, Iru, Calx, Ndae1, Tpst, CG3348, gdl-ORF39,
Sf3b3, Pus1, Nufip, CG30196, rictor, lncRNA:CR45661, Vha68-2, LanB1, Tis11, tRNA:Pro-TGG-1-4, Npc2b, Lsp1alpha, Xport-A, Rbm13, Gbeta13F, Bdp1, CG6845, Pldn, TTLL5, l(2)37Bb, shams, lncRNA:CR46036, Fkbp39, DMAP1, CG9008,
CG7963, ari-1, kst, CG13692, CG9109, Ge-1, rgr, CG9288, Diap1, CG33523, pdm2, ey, CG11050, Mob2, Caf1-105, rump, sta, ovo, Lpt, Obsc, mirr, CG10581, CG46310, MED27, heph,
ctp, asRNA:CR43903, Grip84, CG1582, Osi15, Rab8, CG9132, mus304, vib, CG44088, mRpL15, yata, CG15186, CG30379, CG9356, CG12617, asRNA:CR46140, lncRNA:CR15061, mir-13b-2, mop, CG42534, mus101, CG5087, CG43116, bark,
CkIalpha, lncRNA:CR44443, CG31021, Opa1, Hakai, ps, Polr1B, shot, CG13743, Cap-H2, CG13887, snoRNA:Me28S-C3420a, CG7970, CG9981, Cap-D2, PolE2, CG31145, anox, Orc4, CG10337, CG14443, PIG-P, asRNA:CR45874, AGO1, pll,
CG14411, CG34235, SMC5, CG15196, raw, CG34409, CG12219, Nulp1, mRpL46, CG15404, LRR, Atf3, Hsp68, MED26, RIOK2, CG18605, NUCB1, pre-mod(mdg4)-E, CG43066, Usp10, Atf6, Hmgs, CG8892, bnl, Fpgs1,
wrm1, Tsp39D, CG6163, Hcf, Brca2, mir-2281, Tasp1, CG14456, CG2150, Dysb, snRNA:U12, LIMK1, lncRNA:CR45595, Tango2, Rcc1, CG12104, pns, Duba, Dad1, Nup62, beta4GalNAcTA, CG8414, CG3071, Rpt4R, CG7394,
Pitslre, CG11961, mtt, sog, CG32425, NimB3, CG34039, Sema2a, Deaf1, Veneno, Df31, CG14135, RagC-D, AstA-R1, eEF1gamma, CG14431, Golgin97, CG6262, CG4953, norpA, lncRNA:CR45463, Rbsn-5, lncRNA:CR34335, CG2004, mmy,
tRNA:Ile-TAT-1-1, CG6908, Uhg8, CG31689, Spn31A, tej, Gsc, PCB, CG10265, pck, TORIP, scyl, Psc, skd, CG18666, CG11291, Not11, Lcp3, spri, CG7006, Fit1, l(2)gd1, ND-B12, Rpn8, CRAT,
CG2186, GstD10, CdGAPr, GstD7, CG13220, drongo, RPA1, mir-4956, asRNA:CR46104, CG1172, CG17327, Larp4B, asRNA:CR45009, Setd3, CG10366, CG14630, NimB4, Bcat, mdy, CG31548, CG33178, lncRNA:CR45395, RpL35, CG7997, CG17249,
BRWD3, apolpp, tsh, snRNA:U1:21D, S, CG14053, Hmt4-20, Br140, MED4, galla-2, RnrS, Arl4, CG6788, lncRNA:CR44445, mir-210, asRNA:CR44293, Atg3, Slh, CG3918, CG7182, milt, eIF3e, CG12204, Pym, PGAP2,
CG30339, lncRNA:CR46214, mir-993, CG11601, CG11854, CG3009, tRNA:Ser-GCT-2-4, CG4049, CG9154, CG7656, lncRNA:CR45541, Cse1, asRNA:CR43868, CG9915, CG32832, CG5004, Ice1, CG14767, nrv3, Bub3, RasGAP1, mRpL47, SkpB, oaf, Prx2,
CG8435, lncRNA:CR44782, Gen, CG6707, mir-4981, HisCl1, CG12320, CG31088, QIL1, Dlip2, stmA, SLIRP1, spirit, CG33474, CG11342, Mat89Ba, tRNA:Lys-CTT-2-1Psi, KrT95D, Ntmt, CG17198, CG8563, lncRNA:CR45158, RpL7A, Rsf1, CtsB,
Nf-YB, osa, asRNA:CR43933, red, Scamp, Mitofilin, CG16799, NP15.6, lncRNA:CR44647, Rpi, Rim2, CG10853, snoRNA:Or-CD11c, Rab10, CG14440, asRNA:CR46105, CG42826, lncRNA:CR43496, lncRNA:CR44331, lncRNA:CR33948, CtIP, wap, CG4325, ArgRS, CG11756,
CG43094, tRNA:Leu-TAA-2-1, Rab9, Reg-2, CG32110, oys, Abcd1, wmd, CG32812, Rpp14a, Polr3D, CG5934, lncRNA:CR45808, Myb, Pkc98E, mnb, tmod, mon2, CG30380, Cth, CG18417, tRNA:Ala-AGC-2-6, lncRNA:CR45803, Ggt-1, tRNA:Ile-TAT-1-2,
CG4615, l(2)05287, E5, CG8834, Cortactin, asRNA:CR45026, lncRNA:CR43458, mir-986, sosie, hay, CG31224, CG15211, snoRNA:Me28S-U3344b, CG13365, Fsn, CG11755, beat-IIIc, CG8788, tRNA:Ile-AAT-1-4, Lkb1, CG11970, Rack1, CG43867, RpS29, Nacalpha,
eIF4E6, CG7536, Pi3K59F, CG7227, lncRNA:CR44206, Pmm2, CG17896, Prosalpha7, CG4935, La, Cks85A, CG3909, CG12347, ATPsynC, 140up, Elk, DCP1, pasi1, ND-15, Sec61alpha, CG14545, Smg5, Swip-1, Rab5, asRNA:CR44381,
mir-9374, CG2765, Snm1, ss, Tsp, Dhc36C, chn, r-l, whd, CG2493, lncRNA:CR45453, Zcchc7, Ak3, mRpL22, asRNA:CR44114, ATPsynO, tacc, CG11593, asRNA:CR44029, hry, PCNA2, spdi, fzy, RpL26, CG11417,
IKKepsilon, Odc1, pre-mod(mdg4)-C, CG14478, epsilonCOP, glo, CG14079, CG12379, SH3PX1, par-1, mir-275, CG14434, tRNA:Ser-TGA-2-1, mib2, Bhmt, CG5001, brv1, CG9068, Rab11, Vps8, CG17568, Hou, asRNA:CR45041, tRNA:Lys-CTT-1-13, Ercc1,
NHP2, D1, Ns2, srl, Mlc2, lncRNA:CR45637, Cnx99A, CG3611, Ccdc39, asRNA:CR46263, CG7766, SMC6, lncRNA:CR45659, Prosbeta6, CG15701, Hsp70Ba, CG10283, CG2924, Trf, CG10543, Gpdh3, eIF2Bepsilon, CG9067, CAH7, lncRNA:CR44458,
CG7920, Tpt, Dredd, CG14450, lncRNA:CR44222, CG5033, Adck1, Ogdh, Obp99b, CG8173, schlank, CG4282, CG8617, CG1513, CG9391, Prx6c, Helz, Tim9b, RpL39, CG31787, lig, CG34250, Paics, CG4238, mir-4942,
EMC2A, Rpp21, CG14561, CG4982, Tsp66E, g, FBgn0264816, Rs1, RpL24-like, Prosalpha6T, kz, sl, eIF2Bgamma, Pvf3, hfw, CG31337, bbg, CROT, Doa, Pal1, arm, cactin, lncRNA:CR42859, CG13339, BORCS6,
CG7601, TrpRS, lncRNA:CR44729, CG17349, Tom40, Pef, RpS15, cGlr2, ATPsynbeta, SkpA, CG11837, Vps13D, Msp300, CG7546, lncRNA:Irar, CG31515, lncRNA:CR45021, FBgn0259700, Gpat4, bin3, CG3847, mus312, CG5886, Pcmt, CG11200,
Polr3B, CG43210, IleRS-m, IntS6, Oatp30B, Nup37, ken, mRpL45, lncRNA:CR44699, Hr51, lncRNA:CR42549, CG17264, CG33170, Sting, CG5849, CG2224, gsb, CG4592, lncRNA:CR43977, FBgn0025683, ScpX, CG10431, CG3552, CG32590, CG2698,
Nha2, Syngr, cold, tRNA:Pro-TGG-1-5, so, CG7222, CG3223, snoRNA:CG43051-a, CG7509, EloB, Toll-7, viaf, Atg9, CG31793, CG8128, Archease, CG45066, CG33096, Axud1, ena, RpS15Aa, Rift, Gclc, CstF50, CG14852,
CG9394, lncRNA:CR43356, CG14990, CG16711, Poxm, Ankrd49, Mal-B2, rg, CG14499, Zw, ebd2, MED7, Polr2C, CG43201, snoRNA:Psi28S-2622, Gr94a, fz3, mRpS33, Blimp-1, alpha-Catr, CG4101, rin, Bub1, Gs1, Wsck,
Arp8, snoRNA:Me28S-A2113, indra, Reph, Obp56b, CG33331, l(1)G0289, CG30338, Pli, tRNA:Asn-GTT-1-8, hyx, Dlg5, MESR6, Sry-beta, Asap, CG11357, Rcd4, RpL17, GstD4, CG6333, levy, CG43850, CG1703, asRNA:CR45044, FRG1,
mRpL38, CG30271, Alg10, lncRNA:CR44032, Caper, CG2021, Exo70, dpr6, mir-4975, CG10433, ATPsynB, CG31688, Tnpo, lncRNA:CR45225, CG10348, CR42548, Mtr4, CCKLR-17D3, CG9171, flfl, FBgn0004364, lncRNA:CR45703, RpL37-1, SdhC, lncRNA:CR44294,
RpL38, Sos, Vang, l(2)03659, lncRNA:CR44632, pad, lncRNA:CR45582, CG2909, CG32647, Usp47, CG7137, RpL34a, bsd, Irp-1A, Abi, bchs, CG42512, Dlip3, CG32301, RnpS1, ppk23, Hs6st, Dyrk3, l(3)L1231, CG10445,
RecQ4, Egm, cwo, FoxP, tRNA:Trp-CCA-2-1, x16, ND-20, Dgk, tRNA:Arg-CCT-1-2, ocm, CG5805, Ubc6, Nlp, Dbp73D, ND-13B, CG10038, tplus3a, CG14232, Wdr33, snRNP-U1-70K, CG6067, Gmap, Pcf11, lncRNA:CR43686, E2f2,
Prosbeta2R2, CG8135, Pgant3, lncRNA:CR44299, e(r), Vti1a, regucalcin, sgg, CG33158, Cpsf6, CG5515, nebu, pkaap, CG43739, CG13623, Dll, CG42724, ND-75, Rhau, CG9993, Rme-8, Acadvl, CG10254, CG42810, mbt,
His2A:CG33865, CG3085, Panx, CG3770, tkv, pre-mod(mdg4)-U, lncRNA:CR44831, Ten-a, lncRNA:CR43989, Fic, Lamtor2, vlc, CG43221, slv, Mcm6, CG1486, Gip, Ae2, mrn, CG15517, Sxl, CG15019, H15, sncRNA:430t, Pgant9,
CG31776, ppk29, Scm, beat-IIb, scra, CG31810, sns, Gycbeta100B, mrj, CG1812, Gr63a, Cln7, CG4363, Tmx3, FBgn0036125, Ced-12, HERC2, scny, Moca-cyp, CG33475, CG12343, CG9577, Ald1, CG13070, CG46314,
Teh1, eyg, CG10352, lncRNA:CR43144, tRNA:Ser-GCT-2-5, Elp6, Gr22a, Herp, CG15916, IFT52, Sas10, CG12398, Sarm, lncRNA:CR45245, CG18754, Nup35, CG31955, l(3)psg2, CG15279, lncRNA:CR45618, RpL14, msi, asRNA:CR45663, NdufA3, Khc-73,
lncRNA:CR45537, polo, CG1575, mRpS30, tou, CG13313, CG3776, polybromo, CG8950, Egfrap, lok, Or98a, dgt2, tRNA:Thr-AGT-1-5, CG33672, FBgn0036660, CG42380, Prosalpha3T, Argk2, Tango5, Ppcs, CG11779, omd, Adi1, CG5521,
Capr, CG7627, CG4440, snoRNA:M, CG8586, Rab26, Nup205, CG33514, DhpD, CG11413, CG9667, Josd, Hrb87F, egh, Unr, l(2)05714, Rif1, CG2818, slx1, CYLD, CG3163, Ir60b, CG15535, CG18581, CG2017,
CG7824, timeout, MFS12, RluA-2, asRNA:CR43865, Cyp6a9, JMJD5, l(3)76BDm, Gabat, mir-978, Sardh, lncRNA:CR46085, CycJ, asRNA:CR45928, side-VII, Nin, Stat92E, Nopp140, CG8298, gcl, Cyp40, CG3815, Ilp8, ND-24, CG43861,
CG14711, yellow-g, CG10674, vtd, MtnE, CG16972, GlcAT-S, lncRNA:CR45805, brm, CG12744, FBgn0058178, CG9839, Grip163, Klp68D, DCTN3-p24, asRNA:CR45890, spn-B, CG9416, scf, Ddx56, HP1D3csd, CG9799, Keap1, MED10, lncRNA:CR46075,
lncRNA:CR44218, CG5114, ArgRS-m, CG31759, CG42374, Ntf-2r, Cyp9c1, CG8097, spn-D, CG32182, Polr3A, SclA, CG14435, CG17118, Rpn2, CG34212, CG12851, CG4763, beat-IIa, CG10600, Atg5, tRNA:Thr-AGT-1-4, CG18749, PGRP-LA, CG5767,
snoRNA:SC35-b, SmE, mRpL12, asRNA:CR45629, CG14785, Rrp5, H2.0, tRNA:Asp-GTC-1-12, CG7772, Hip14, CG3744, Mnat9, Nrx-IV, tapas, CG4596, CG12929, CG14668, SamDC, Fmr1, Pfdn2, Prosbeta5, Lsd-1, cher, BicD, CG11790,
CG7568, rgn, asRNA:CR45891, CG14339, lncRNA:CR32385, Girdin, asRNA:CR45873, CG11899, mod, POSH, CG14739, Gadd45, Spn, asRNA:CR44996, MED20, CG4854, snoRNA:Psi18S-920, Use1, X11Lbeta, CG13217, asRNA:CR45623, asRNA:CR45714, CG3609, escl, tamo,
gol, CG13016, Gr64c, gwl, CG14646, Ssl, CG12773, amx, Socs36E, snoRNA:Psi28S-1135c, mRpL23, Sugb, CG10527, dtn, TTLL12, Hrd3, CG13742, Cad86C, CG14562, Nepl9, lncRNA:CR44539, CG15515, ver, tRNA:Cys-GCA-1-2, Pde6,
Spps, CG6674, CG14777, Psi, GstT4, Pdhb, tRNA:Gln-TTG-1-3, snoRNA:Me18S-U1356b, Vps37B, CG4622, CG45603, Sema1a, Achl, Lcp2, Ttc7, lncRNA:CR43262, Osi23, bcn92, puml, Ktl, Fbxo42, Pgm1, asRNA:CR43466, hts, tRNA:Thr-AGT-1-2,
Sema5c, Stt3B, GCS2alpha, CG9166, CG5199, CG17111, mRpL52, CG44000, BBIP1, Nop10, CG16736, CG18343, RpL6, lncRNA:CR45446, CDase, CG34002, bigmax, GCC185, BuGZ, lncRNA:CR44302, Cip4, FAM21, Irc, CG32281, Teh2,
tipE, Ilk, CG13344, Or42b, fs(1)K10, CG5065, snoRNA:Me18S-G1358a, corn, CG43736, Trmt6, snoRNA:Psi18S-1275, CG31546, C3G, Adgf-D, Prosap, CG10898, Tbp, CG6421, lncRNA:CR44172, CG7484, Noc1, nkd, Dif, CG2225, CG13334,
Tmem63, mRpL1, Nemp, CG42806, Oscillin, mib1, CG34054, DCTN5-p25, RpLP0-like, Rubicon, mts, CG4045, wus, Rab14, Dhdds, CG31211, lncRNA:CR45233, CG4480, mbo, lncRNA:CR44825, CG9436, Akr1B, PIG-K, CG9777, CG3735,
Ptpmeg2, Daao1, Fitm, lncRNA:CR32553, RabX6, lncRNA:CR45251, lncRNA:CR45117, loaf, FBgn0264751, CG44422, Git, Ugt317A1, lncRNA:CR44216, CG2889, CG7900, CG4250, Lrch, spartin, eas, CG13045, PXo, Meics, CG10139, fray, Sulf1,
CG6409, Syx18, ens, yem, Chro, CG42741, Dolk, snoRNA:Psi18S-1347b, wtrw, Exo84, CG3040, CG8252, rasp, Vps60, CG12877, CG7582, Rab1, Afg3l2, pnut, lncRNA:CR44918, twin, CG8526, Bre1, CG13005, CG13117,
CG33465, Gr28a, CG3566, RhoGAP71E, CG12895, lncRNA:CR44713, nudC, TwdlH, CG8306, lncRNA:CR44103, lncRNA:CR42646, CG5290, CG3021, lncRNA:CR45215, Polr2H, kraken, FBgn0083984, Ssadh, Pbp49, lncRNA:CR44977, gbb, Pgi, Strica, CG11791, CG18508,
tRNA:Pro-CGG-2-3, CNBP, Mdr65, Opbp, lncRNA:CR43808, CG10764, Mnt, Pus7, CG12391, Argk1, crb, cos, RfC4, Irbp18, CG6276, CtsL2, CG5885, tRNA:Gln-TTG-1-1, Tina-1, SCAP, lncRNA:CR45306, Aduk, Arp3, beta-PheRS, Kua,
CG8870, ubl, Eh, GlcT, Cdc50, Phb2, Tim9a, Zip89B, MSBP, Fer2, CG32772, cnc, Ih, Dhrs4, oxt, tRNA:Asn-GTT-1-7, CG32202, arr, lncRNA:CR43753, snoRNA:Me18S-U1356a, Hem, Andorra, Hsp67Bc, Set8, Z600,
lncRNA:CR31044, Cyt-c1, Surf1, IFT20, snRNA:U6atac, lncRNA:CR46198, CG12643, CG31204, Syx16, CR43142, SNF4Agamma, E(spl)mbeta-HLH, Strn-Mlck, tRNA:Leu-CAG-1-6, lncRNA:CR45991, elm, CG7872, CG8490, tRNA:Ser-GCT-1-1, Bdbt, Gk2, lncRNA:CR45670, asl, CG13293, pre-mod(mdg4)-B
